# 81 min post first-cleavage Ce

Organism: Caenorhabditis elegans
Source: WormBase development annotations

The time period encompassing the 81st minute post first cleavage at 20 Centigrade with respect to Sulston's lineage tree.

Genes expressed at this stage (1):
- ref-1 (Regulator of fusion ref-1): WBPaper00040986

Identifier: WBls:0000192
Parent terms: is a occurrent; is a C. elegans life stage occurring during blastula embryo; part of blastula embryo Ce
